arachidonyltrifluoromethane
Homo sapiens, Harmonizome dataset CTD Gene-Chemical Interactions

Link: http://ctdbase.org/detail.go?type=chem&acc=C081565
Set type: chemical
Association: gene-chemical associations by manual literature curation
Measurement: association by literature curation

Genes (9):
- AGT (angiotensinogen)
- ENPP2 (ectonucleotide pyrophosphatase/phosphodiesterase 2)
- INS (insulin)
- MAPK1 (mitogen-activated protein kinase 1)
- MAPK3 (mitogen-activated protein kinase 3)
- NRG1 (neuregulin 1)
- PLA2G4A (phospholipase A2 group IVA)
- PTGS2 (prostaglandin-endoperoxide synthase 2)
- TNF (tumor necrosis factor)
